# primary autosomal dominant microcephaly 18

Organism: Caenorhabditis elegans
Source: Alliance of Genome Resources disease annotations
Evidence codes: IEA electronic annotation

A primary microcephaly that has material basis in heterozygous mutation in the WDFY3 gene on chromosome 4q21.

Associated genes (1):
- wdfy-3 (WD repeat and FYVE domain-containing protein 3): implicated via orthology, IEA based on WDFY3 (Hsa), bchs (Dme)

Identifier: DOID:0070295
Synonyms: MCPH18; WDFY3-related disorder
Parent terms: is a autosomal dominant primary microcephaly
